Gene set: TG(22:1(13Z)/24:1(15Z)/22:6(4Z,7Z,10Z,13Z,16Z,19Z))
Species: Homo sapiens
Database: Harmonizome dataset HMDB Metabolites of Enzymes
Link: http://www.hmdb.ca/metabolites/HMDB51661
Set type: metabolite
Association: protein-metabolite associations by manual literature curation
Measurement: association by literature curation

Genes (34):
MTTP, MGLL, CES1, APOE, APOC3, LIPE, LIPC, DGAT1, APOA1, APOA5, LIPF, PNLIPRP1, LIPA, CPT1B, CETP, LIPG, CPT2, APOB, MOGAT3, DGAT2, PNLIP, SLC27A1, PNPLA4, P4HB, PNPLA3,
PLB1, LPL, MOGAT2, CD36, APOA4, CEL, CPT1A, MOGAT1, PNLIPRP2
